# GOBP_FERROPTOSIS

Organism: Mus musculus
Source: MSigDB 2026.2.Mm, GO biological process

ferroptosis

Members (37):
- Gstp3 (glutathione S-transferase pi 3)
- Gstp2 (glutathione S-transferase, pi 2)
- Gstp1 (glutathione S-transferase, pi 1)
- Kat2b (K(lysine) acetyltransferase 2B)
- Acsl4 (acyl-CoA synthetase long-chain family member 4)
- Dhcr7 (7-dehydrocholesterol reductase)
- Gpx4 (glutathione peroxidase 4)
- Usp18 (ubiquitin specific peptidase 18)
- Hdac3 (histone deacetylase 3)
- Slc25a1 (solute carrier family 25 (mitochondrial carrier, citrate transporter), member 1)
- Egln3 (egl-9 family hypoxia-inducible factor 3)
- Acly (ATP citrate lyase)
- Psat1 (phosphoserine aminotransferase 1)
- Hspa8 (heat shock protein family A (Hsp70) member 8)
- Lamp2 (lysosomal-associated membrane protein 2)
- Kctd10 (potassium channel tetramerisation domain containing 10)
- Slc39a7 (solute carrier family 39 (zinc transporter), member 7)
- Ninj1 (ninjurin 1)
- Sqstm1 (sequestosome 1)
- Nfe2l2 (nuclear factor, erythroid derived 2, like 2)
- Fth1 (ferritin heavy polypeptide 1)
- Tmem164 (transmembrane protein 164)
- Nqo1 (NAD(P)H dehydrogenase, quinone 1)
- Adgrg1 (adhesion G protein-coupled receptor G1)
- Hmox1 (heme oxygenase 1)
- Foxa2 (forkhead box A2)
- Slc7a11 (solute carrier family 7 (cationic amino acid transporter, y+ system), member 11)
- Aldh7a1 (aldehyde dehydrogenase family 7, member A1)
- Camk2a (calcium/calmodulin-dependent protein kinase II alpha)
- Prkcb (protein kinase C, beta)
- Smurf2 (SMAD specific E3 ubiquitin protein ligase 2)
- Pck2 (phosphoenolpyruvate carboxykinase 2 (mitochondrial))
- Aifm2 (apoptosis-inducing factor, mitochondrion-associated 2)
- Prnp (prion protein)
- Ireb2 (iron responsive element binding protein 2)
- Prkaa1 (protein kinase, AMP-activated, alpha 1 catalytic subunit)
- Sc5d (sterol-C5-desaturase)

Exact source: GO:0097707
